Phenotype: Mongolian blue spot
Species: Homo sapiens
Database: Human Phenotype Ontology gene annotations
Description: Congenital deep dermal melanosis in the sacral area.
Identifier: HP:0011369
Parent terms: is a Hypermelanotic macule

Genes with this phenotype in their diseases (3):
- IDUA (alpha-L-iduronidase): Hurler syndrome (ORPHA:93473, frequent)
- SVBP (small vasohibin binding protein): neurodevelopmental disorder with ataxia, hypotonia, and microcephaly (OMIM:618569, 1/8)
- GLB1 (galactosidase beta 1): GM1 gangliosidosis type 1 (ORPHA:79255, occasional)
